Gene set: regulation of cytokine biosynthetic process
Species: Homo sapiens
Database: Harmonizome dataset GO Biological Process Annotations 2015
Description: Any process that modulates the frequency, rate or extent of the chemical reactions and pathways resulting in the formation of cytokines. (Gene Ontology, GO_0042035)
Link: http://amigo.geneontology.org/amigo/term/GO:0042035
Set type: biological process

Genes (91):
PRKCQ, IL9, TRIB2, STAT5A, TNFRSF13C, SYK, AZU1, IL17F, TLR2, PRG4, RNF128, IRF4, TIA1, TBK1, TICAM1, GLMN, IL4, IGF2BP1, TNF, PRG3, RELA, TLR9, CEBPB, INHBA, IL12B,
NFKB1, CD86, TRAF6, CEBPG, EREG, THBS1, CCL20, CD28, SIGIRR, EBI3, LILRB1, CD80, TIRAP, TLR8, BCL10, GATA3, LTB, FOXJ1, IL1A, LAG3, TLR4, IFNG, CARD9, IGF2BP3, FOXP3,
HSPB1, IL6, INHBB, TLR3, ZNF287, GHSR, TLR7, CARD11, IRF1, REL, TNFRSF8, FCER1A, NLRP12, IL27, IRF3, APOA2, SFTPD, GHRL, ELANE, TLR1, LBP, INHA, BCL3, IL10, MAST2,
ZFPM1, HMOX1, CD276, MAP2K5, KLF4, CD3E, TLR6, STAT5B, ASB1, IL1B, WNT5A, MAP2K3, CD4, IL21, IGF2BP2, CCR2
